# regulation of monocyte differentiation

Organism: Mus musculus
Source: Gene Ontology annotations
Aspect: biological process
Evidence codes: ISO sequence orthology; ISS sequence or structural similarity

Any process that modulates the frequency, rate or extent of monocyte differentiation.

Genes annotated directly (1):
- Foxp1 (forkhead box P1): involved in, ISS; ISO

Further genes annotated to more specific terms (17):
Acin1, Apcs, Cd4, Cd74, Cdk6, Csf1, Ctnnbip1, Dcstamp, Fes, Gpr68, Hoxa7, Il34, Inpp5d, Jun, Myc, Zbtb46, Zfp36l1

Identifier: GO:0045655
Parent terms: is a regulation of myeloid leukocyte differentiation
Regulates: regulates monocyte differentiation
Child terms with annotated genes: negative regulation of monocyte differentiation (7); positive regulation of monocyte differentiation (10)
